MP_ABNORMAL_URETER_SMOOTH_MUSCLE_MORPHOLOGY
Mus musculus, MSigDB 2026.2.Mm, Mammalian Phenotype Ontology

any structural anomaly of the smooth muscle tissue surrounding the epithelium of the ureter

Exact source: MP:0011426

Members (8):
- Pdgfra (platelet derived growth factor receptor, alpha polypeptide)
- Mocos (molybdenum cofactor sulfurase)
- Lifr (LIF receptor alpha)
- Bmp4 (bone morphogenetic protein 4)
- Tshz3 (teashirt zinc finger family member 3)
- Dlg1 (discs large MAGUK scaffold protein 1)
- Clmp (CXADR-like membrane protein)
- Scarb2 (scavenger receptor class B, member 2)
